PTPN2
Homo sapiens, miEAA, NPInter mature

microRNAs (61):
hsa-miR-105-3p, hsa-miR-106a-3p, hsa-miR-106b-3p, hsa-miR-10a-3p, hsa-miR-10b-3p, hsa-miR-125a-3p, hsa-miR-125b-1-3p, hsa-miR-1267, hsa-miR-1283, hsa-miR-130a-3p, hsa-miR-146a-3p, hsa-miR-155-3p, hsa-miR-17-3p, hsa-miR-186-3p, hsa-miR-187-3p, hsa-miR-1912-3p, hsa-miR-200b-5p, hsa-miR-200c-3p, hsa-miR-203a-3p, hsa-miR-2054, hsa-miR-20a-3p, hsa-miR-20b-3p, hsa-miR-23a-3p, hsa-miR-23b-3p, hsa-miR-3121-3p,
hsa-miR-3143, hsa-miR-3145-3p, hsa-miR-3163, hsa-miR-323a-3p, hsa-miR-329-3p, hsa-miR-338-3p, hsa-miR-340-3p, hsa-miR-362-3p, hsa-miR-365a-3p, hsa-miR-372-3p, hsa-miR-373-3p, hsa-miR-377-3p, hsa-miR-4255, hsa-miR-429, hsa-miR-4319, hsa-miR-504-5p, hsa-miR-519d-3p, hsa-miR-520d-3p, hsa-miR-520g-3p, hsa-miR-520h, hsa-miR-524-3p, hsa-miR-526b-3p, hsa-miR-532-3p, hsa-miR-548l, hsa-miR-548n,
hsa-miR-548t-5p, hsa-miR-595, hsa-miR-603, hsa-miR-606, hsa-miR-633, hsa-miR-653-5p, hsa-miR-670-3p, hsa-miR-874-3p, hsa-miR-885-3p, hsa-miR-9-5p, hsa-miR-93-3p
